Gene list: GOBP_NEPHRON_TUBULE_FORMATION
Species: Homo sapiens
Database: MSigDB 2026.2.Hs, GO biological process
Description: nephron tubule formation
Exact source: GO:0072079

Members (15):
SOX8, OSR1, NOG, GDNF, SOX9, SIX1, GATA3, PAX2, GREM1, HES5, IRX1, IRX2, PAX8, IRX3, SIX4
